# PMC10253150__F7

Organism: Homo sapiens
Source: Harmonizome dataset PFOCR Pathway Figure Associations 2024
Set type: pathway
Association: protein-pathway associations extracted from figures in published literature
Measurement: association by literature curation

Biogenic amine synthesis signaling pathway, whose genes were characterized by expression significantly regulated in the adrenal medulla (Pathway Figure Optical Character Recognition, )

Genes (15):
GAD2, AANAT, DBH, GAD1, PNMT, ACHE, CHAT, COMT, PAH, TH, ASMT, TPH1, DDC, MAOA, HDC

Study: PMC10253150
Link: https://pfocr.wikipathways.org/figures/PMC10253150__F7.html
